# carbon-sulfur lyase activity

Organism: Homo sapiens
Source: Gene Ontology annotations
Aspect: molecular function
Evidence codes: IEA electronic annotation

Catalysis of the elimination of hydrogen sulfide or substituted H2S.

Genes annotated directly: enables, IEA (4):
CENPVL1 CENPVL2 CENPVL3 CENPV

Further genes annotated to more specific terms (11):
- ALOX5AP (arachidonate 5-lipoxygenase activating protein)
- CTH (cystathionine gamma-lyase)
- GLO1 (glyoxalase I)
- GSTM4 (glutathione S-transferase mu 4)
- HCCS (holocytochrome c synthase)
- KYAT1 (kynurenine aminotransferase 1)
- KYAT3 (kynurenine aminotransferase 3)
- LTC4S (leukotriene C4 synthase)
- MGST2 (microsomal glutathione S-transferase 2)
- MGST3 (microsomal glutathione S-transferase 3)
- SCLY (selenocysteine lyase)

Identifier: GO:0016846
Synonyms: carbon-sulphur lyase activity
Parent terms: is a lyase activity
Child terms with annotated genes: cystathionine gamma-lyase activity (1); holocytochrome-c synthase activity (1); lactoylglutathione lyase activity (1); leukotriene-C4 synthase activity (5); selenocysteine lyase activity (1); L-cystine L-cysteine-lyase (deaminating) activity (1); cysteine-S-conjugate beta-lyase activity (2); homocysteine desulfhydrase activity (1); L-cysteine desulfhydrase activity (1); selenocystathionine gamma-lyase activity (1)
